Term: disease of anatomical entity
Species: Homo sapiens
Database: DISEASES (Jensen lab), knowledge channel; confidence from 1 to 5
Description: A disease that manifests in a defined anatomical structure.
Identifier: DOID:7
Parent terms: is a disease
Child terms with annotated genes: thoracic disease (421); cardiovascular system disease (389); reproductive system disease (118); integumentary system disease (449); musculoskeletal system disease (979); endocrine system disease (446); immune system disease (309); hematopoietic system disease (299); gastrointestinal system disease (261); nervous system disease (2532); Skin and Connective Tissue Diseases (803); Immune & Inflammatory Diseases (367); Hemic and Lymphatic Diseases (354); Urogenital Diseases (353)
Further genes annotated only to more specific terms: 630

Genes annotated directly (23):
- ACTA2 (actin alpha 2, smooth muscle): confidence 4, AmyCo; UniProtKB-KW | confidence 5, MedlinePlus
- ACTB (actin beta): confidence 2, AmyCo | confidence 4, AmyCo; UniProtKB-KW | confidence 5, MedlinePlus
- ACTG1 (actin gamma 1): confidence 2, AmyCo | confidence 4, AmyCo; UniProtKB-KW | confidence 5, MedlinePlus
- AGRN (agrin): confidence 4, AmyCo; UniProtKB-KW | confidence 5, MedlinePlus
- APOE (apolipoprotein E): confidence 4, AmyCo; UniProtKB-KW | confidence 5, MedlinePlus
- APP (amyloid beta precursor protein): confidence 4, AmyCo; UniProtKB-KW | confidence 5, MedlinePlus
- C3 (complement C3): confidence 4, AmyCo; UniProtKB-KW | confidence 5, MedlinePlus
- C9 (complement C9): confidence 4, AmyCo; UniProtKB-KW | confidence 5, MedlinePlus
- CST3 (cystatin C): confidence 4, AmyCo; UniProtKB-KW | confidence 5, MedlinePlus
- DIABLO (diablo IAP-binding mitochondrial protein): confidence 4, UniProtKB-KW | confidence 5, MedlinePlus
- DYSF (dysferlin): confidence 3, AmyCo | confidence 5, MedlinePlus | confidence 4, UniProtKB-KW
- HTT (huntingtin): confidence 4, AmyCo; UniProtKB-KW | confidence 5, MedlinePlus
- KRT1 (keratin 1): confidence 3, AmyCo | confidence 4, AmyCo; UniProtKB-KW | confidence 5, MedlinePlus
- KRT14 (keratin 14): confidence 3, AmyCo | confidence 4, AmyCo; UniProtKB-KW | confidence 5, MedlinePlus
- KRT5 (keratin 5): confidence 3, AmyCo | confidence 4, AmyCo; UniProtKB-KW | confidence 5, MedlinePlus
- LGALS7 (galectin 7): confidence 2, AmyCo | confidence 4, AmyCo
- MAPT (microtubule associated protein tau): confidence 4, AmyCo; UniProtKB-KW | confidence 5, MedlinePlus
- NPPA (natriuretic peptide A): confidence 4, AmyCo; UniProtKB-KW | confidence 5, MedlinePlus
- SAA1 (serum amyloid A1): confidence 3, AmyCo | confidence 4, AmyCo | confidence 5, MedlinePlus
- SAA2 (serum amyloid A2): confidence 3, AmyCo | confidence 4, AmyCo
- SNCA (synuclein alpha): confidence 4, AmyCo; UniProtKB-KW | confidence 5, MedlinePlus
- SOD1 (superoxide dismutase 1): confidence 4, AmyCo; UniProtKB-KW | confidence 5, MedlinePlus
- TTR (transthyretin): confidence 3, AmyCo | confidence 4, AmyCo; UniProtKB-KW | confidence 5, MedlinePlus

Genes annotated directly: confidence 4, UniProtKB-KW (979):
AAGAB, AARS2, ABCA1, ABCA7, ABCC1, ABHD16A, ABHD5, ACADVL, ACBD5, ACBD6, ACD, ACER3, ACO2, ACOX1, ACSL4, ACTL6B, ADAM10, ADAM22, ADAM33, ADGRV1, ADPRS, ADRA2B, ADSL, AFG2A, AFG2B,
AGBL5, AGK, AGO1, AGPS, AGTPBP1, AHR, AHSG, AIMP2, AK1, AK2, AKR1D1, ALDOA, ALG14, ALG2, ALMS1, ALPK3, ALX4, AMACR, AMFR, AMH, AMHR2, AMMECR1, ANAPC1, ANKLE2, ANO10,
ANO3, ANTXR1, ANXA11, AP1S1, AP2M1, AP3B2, AP4B1, AP4E1, AP4M1, AP4S1, AP5Z1, APC2, APCDD1, APLP1, APOB, APOBR, AQP5, ARFGEF1, ARHGAP36, ARHGEF18, ARHGEF18-2, ARHGEF9, ARL2, ARL6, ARL6IP1,
ARSA, ARSB, ARSG, ARV1, ASB10, ASCC1, ATG5, ATG7, ATIC, ATL3, ATOH1, ATP11C, ATP2B2, ATP2B3, ATP5MC3, ATP6V0A1, ATP6V0C, ATXN10, ATXN7, ATXN7-2, B4GALNT1, BBS2, BCAP31, BCKDK, BCL11B,
BEAN1, BET1, BFSP1, BFSP2, BMP15, BNC1, BORCS8, BPGM, BUB1, C14orf39, C1GALT1C1, C3orf52, CACNA1B, CACNA1D, CACNA1E, CACNA1G, CACNA2D2, CAD, CADM3, CAMSAP1, CAP2, CAPN1, CAPN15, CAPRIN1, CASP2,
CCDC134, CCDC88A, CCDC88C, CCNF, CCT5, CD151, CD164, CD3D, CD59, CD96, CDC14A, CDH2, CDH3, CDHR3, CDK19, CDK5, CDON, CELF2, CENPE, CEP135, CEP250, CEP78, CEP85L, CERS1, CFAP276,
CFAP418, CHCHD2, CHD5, CHI3L1, CHKA, CHKB, CHMP4B, CHP1, CILK1, CIT, CITED2, CIZ1, CLCC1, CLCN3, CLCN6, CLDN11, CLDN9, CLN3, CLN5, CLN6, CLN8, CLPB, CLRN2, CNNM2, CNOT1,
CNP, CNPY3, CNR1, CNTN2, CNTNAP2, COASY, COL13A1, COL18A1, COPB1, COPB2, COQ4, COQ7, COQ8A, CORIN, CPA6, CPLX1, CPOX, CPSF3, CPT1C, CRADD, CRAT, CRB2, CRELD1, CRIPT, CRYBA1,
CRYBA2, CRYBB1, CRYBB3, CRYGB, CRYGC, CRYGD, CRYGS, CSNK2B, CTDP1, CTNNA2, CTSC, CTSF, CTU2, CUL3, CUX2, CWF19L1, CYBC1, CYFIP2, CYP26B1, CYP27A1, CYP2U1, DAB1, DAGLA, DALRD3, DAO,
DBN1, DCAF17, DCAF8, DCLRE1B, DDHD1, DDHD2, DEAF1, DEGS1, DENND1B, DENND5A, DGKE, DGUOK, DHDDS, DHX16, DIAPH2, DIAPH3, DLL1, DMXL2, DNAJC13, DNAJC19, DNAJC3, DNAJC30, DNAJC5, DNAJC6, DNMBP,
DOCK7, DPAGT1, DPH1, DPH2, DPM1, DPM2, DPM3, DPP10, DPP6, DRD5, DSC3, DSG1, DST, DTYMK, EBP, ECE1, ECHS1, EEF1A2, EEF2, EEFSEC, EFEMP1, EFNB1, EIF2AK2, EIF2S3, EIF4G1,
ELOVL5, ELP3, EMC1, EMILIN1, EML1, ENOSF1, ENTPD1, EPB41, EPG5, EPHA10, EPHA2, EPO, EPRS1, EPS8L2, EPS8L3, ERCC2, ERF, ERLIN1, ERLIN2, ESRP1, EXOC2, EXOC7, EXOC8, EXOSC1, EXOSC2,
EXOSC8, EXOSC9, EXPH5, F9, FAR1, FARS2, FARSB, FAT2, FBP2, FBXO28, FBXO7, FDXR, FGF12, FGF13, FGGY, FHOD3, FICD, FIGLA, FITM2, FLVCR1, FNIP1, FOLR1, FOXE1, FRRS1L, FTH1,
FYCO1, FZR1, G6PD, GAB1, GABBR2, GABRA2, GABRA3, GABRA5, GABRB2, GAD1, GAL, GALC, GALK1, GALT, GAN, GAS2, GATA6, GATAD1, GBA2, GBE1, GBF1, GCLC, GCNT2, GCSH, GDAP2,
GDF9, GET3, GFER, GGPS1, GIGYF2, GIPC1, GJA3, GLIS3, GLS, GLUL, GNAI1, GNAL, GNAO1, GNAT1, GNB3, GNPAT, GNRH1, GON7, GOSR2, GOT2, GPATCH3, GPI, GPR156, GRAP, GRIA2,
GRID2, GRIK2, GRIN1, GRIN2A, GRIN2B, GRIN2D, GRK1, GRM1, GRM7, GSK3A, GSK3B, GSR, GSS, GSX2, GTPBP3, GUF1, HACE1, HCN2, HDAC4, HEATR3, HEXA, HEXB, HFM1, HGSNAT, HID1,
HIKESHI, HIP1, HKDC1, HMGCR, HNRNPU, HPCA, HPDL, HPRT1, HR, HRG, HSD17B10, HSD3B7, HSF2BP, HSF4, HSPD1, HTRA2, HYCC1, IARS2, IBA57, IDH3A, IER3IP1, IFT54, IKBKB, IL11RA, IMPG1,
INPP5K, IPO8, IRAK3, IREB2, IRF2BPL, IRS4, ITGA3, ITGA7, ITM2B, ITPR1, JAG2, JAK3, KANK2, KASH5, KATNB1, KCNA2, KCNA4, KCNC1, KCNC2, KCNC3, KCND2, KCNH1, KCNH5, KCNJ10, KCNJ6,
KCNK4, KCNMA1, KCNN2, KCNN4, KCNT2, KCTD17, KCTD7, KDELR2, KDSR, KIAA1549, KIDINS220, KIF12, KIF14, KIF1C, KIF20A, KIF2A, KIF3B, KIFBP, KITLG, KLC2, KLHL24, KPNA3, KRT16, KRT25, KRT6A,
KRT6B, KRT6C, KRT71, KRT74, KRT85, KRT9, KY, LAGE3, LAMA4, LAMB1, LDLRAP1, LEMD2, LETM1, LIM2, LIMS2, LMNB2, LMX1A, LNPK, LOC102724652, LONP1, LORICRIN, LOXL1, LPA, LPIN2, LRP12,
LRP4, LSS, LTBP2, LTBP3, MACF1, MAG, MAGED2, MAK, MAL, MAP2K2, MAPKBP1, MARCHF6, MARS2, MAST3, MATR3-2, MBP, MCM2, MCM8, MDH2, MECR, MED11, MED27, MEF2C, MEIOB, MESD,
MFAP5, MFSD2A, MFSD8, MGA, MGME1, MINAR2, MIP, MPZL2, MSH4, MSH5, MSMO1, MSX2, MT-ATP8, MT-CO3, MT-CYB, MT-ND2, MTHFS, MTO1, MTOR, MTPAP, MTRFR, MUC7, MVK, MYLK2, MYO1F,
MYO9A, MYOC, MYPN, NACC1, NAGA, NALCN, NAPB, NARS1, NAXD, NAXE, NBEA, NCAPD2, NCAPD3, NCAPH, NCDN, NDE1, NDNF, NDUFS2, NECAP1, NEK1, NEK2, NEMF, NEUROD2, NFU1, NHLRC2,
NIPA1, NKX2-1, NKX6-2, NOBOX, NOTCH2NLA, NOTCH2NLC, NPSR1, NPTX1, NR3C1, NR4A2, NRROS, NSF, NSRP1, NT5C2, NTF4, NTRK2, NUDT2, NUP107, NUP133, NUP188, NUP37, NUP54, NYX, ODC1, ORMDL3,
OSGEP, OTUD6B, OXR1, P4HB, P4HTM, PACS2, PAK1, PANK4, PARS2, PCDH12, PCDH19, PCLO, PCNA, PCYT1A, PCYT2, PDCD6IP, PDE1C, PDXK, PDYN, PDZD7, PERP, PEX1, PEX6, PEX7, PGK1,
PHC1, PHF21A, PHF6, PHLDB1, PHYH, PI4K2A, PI4KA, PI4KB, PIEZO1, PIGB, PIGF, PIGH, PIGK, PIGN, PIGP, PIGQ, PIGS, PIGU, PIK3C2A, PISD, PITRM1, PKHD1L1, PLA2G7, PLCH1, PLD3,
PLEKHG2, PLOD2, PLPBP, PLS1, PMP2, PMPCA, PMPCB, PNPO, POC1A, POF1B, POLR1A, POLR3K, POMP, POR, PPCS, PPFIBP1, PPIP5K2, PPP1R13L, PPP2R2B, PPP2R3C, PPP3CA, PPP5C, PPT1, PRDM12, PRDM8,
PRDX3, PREPL, PRF1, PRICKLE2, PRICKLE3, PRKCG, PRKDC, PRPF4, PRPF6, PRUNE1, PSAP, PSKH1, PSMC3, PTGDR, PTPA, PTPN23, PTPRC, PTRHD1, PUM1, PYCR2, PYROXD1, RAB10, RAB32, RAB39B, RALGPS2,
RAPGEF2, RARS1, RBM28, RBMX, RDH11, REEP2, REEP6, REPS1, RFC1, RHAG, RHBDF2, RHOBTB2, RNF13, RNF170, RNF2, RNF220, ROGDI, ROR1, RORA, RORB, RP1L1, RPIA, RPL18, RPL21, RPL35,
RPS15A, RRAGC, RRAGD, RRM1, RRP7A, RSAD2, RSPO1, RTN2, RTN4IP1, RUBCN, S1PR2, SAMD11, SAMD12, SAMD9L, SARS1, SASH1, SASS6, SCAF4, SCAPER, SCD5, SCN11A, SCN3A, SCYL1, SDCCAG8, SEC24D,
SELENOI, SEMA6B, SERPINB7, SETD1A, SETD1B, SGCE, SHMT2, SHQ1, SIK1, SIPA1L3, SIRT2, SKI, SLC10A7, SLC12A2, SLC13A5, SLC16A12, SLC18A2, SLC18A3, SLC19A1, SLC1A2, SLC1A4, SLC25A1, SLC25A13, SLC25A19, SLC30A10,
SLC31A1, SLC32A1, SLC33A1, SLC35A2, SLC35A3, SLC35B2, SLC38A3, SLC39A14, SLC41A1, SLC44A1, SLC44A4, SLC45A1, SLC4A2, SLC4A4, SLC51A, SLC5A6, SLC5A7, SLC6A1, SLC6A6, SLC7A14, SLC7A6OS, SLC9A1, SLC9A6, SMAD6, SMARCA2,
SMG8, SMPD1, SNAP25, SNAP29, SNF8, SNIP1, SNRPE, SNUPN, SNX10, SNX14, SNX3, SORD, SORL1, SOX18, SPAST, SPATA22, SPG21, SPNS2, SPTBN2, SPTBN4, SPTLC2, SPTSSA, SRPX2, ST14, ST3GAL3,
ST3GAL5, STAG3, STUB1, STX11, STX4, SUMF1, SV2A, SVIL, SYCE1, SYCP2L, SYN1, SYNJ1, SYT14, SYT2, SZT2, TANGO2, TAT, TBCD, TBCE, TBCE-2, TBL1X, TBL1Y, TBP, TBX21, TBX5,
TCF12, TCP1, TDP1, TDP2, TDRD7, TFG, TGFB2, TGM6, THAP11, THG1L, THOC1, THSD4, TIA1, TIAM1, TIMM50, TIMM8A, TKFC, TLCD3B, TLL1, TLR4, TLR7, TM2D3, TMCO1, TMEM106B, TMEM151A,
TMEM163, TMEM175, TMEM222, TMEM230, TMEM240, TMEM63A, TMEM63C, TMPO, TMTC3, TMTC4, TMX2, TNRC6A, TOE1, TOP3A, TOR1A, TOR1AIP1, TP53RK, TP63, TP73, TPI1, TPP1, TPRKB, TRAK1, TRAPPC10, TRAPPC14,
TRAPPC2L, TRAPPC6B, TREM2, TRIP4, TRMU, TRPC3, TRPM3, TRPV3, TRRAP, TSFM, TSPOAP1, TTBK2, TUBB4A, TUBB4B, TUBG1, TUBGCP2, TUBGCP4, TUFT1, TXN2, TYMP, TYMS, UBA5, UBAP1, UBQLN4, UBTF,
UFM1, UFSP2, UGDH, UGP2, UMOD, UNC13D, UNC45B, UNC5C, UNC80, UQCRC1, USH1G, USP25, USP48, USP53, USP7, VAC14, VAMP1, VARS1, VCAN, VEZF1, VIM, VPS11, VPS13C, VPS13D, VPS16,
VPS33B, VPS37A, VPS41, VPS4A, VPS50, VPS53, VWA1, VWA3B, VWA8, WARS2, WASF1, WBP2, WDFY3, WDR36, WDR4, WDR45B, WDR73, XPNPEP3, XRCC5, XRCC6, YEATS2, YIPF5, YRDC, ZFYVE19, ZFYVE27,
ZNF335, ZNF526, ZNHIT3, ZPR1

Genes annotated directly: confidence 5, MedlinePlus (787):
AADAC AAMP ABCA12 ABCA3 ABCB1 ABCB7 ABCC2 ABCC6 ABCD1 ABCG2 ABCG5 ABCG8 ACAN ACTG2 ACVR1 ACVRL1 ADA2 ADAMTS13 ADAMTSL2 ADAMTSL4 ADGRE2 ADGRG1 ADRA2A AGBL1 AGT
AGTR1 AHI1 AIRE AKAP13 AKT1 AKT2 ALAS2 ALDH1A2 ALG3 ALK ALOX12B ALOXE3 ALX1 AMER1 AMN ANGPT1 ANKH ANKRD11 ANKRD55 ANTXR2 APC APOC3 ARAF ARFGEF2 ARHGAP6
ARHGEF10 ARID1A ARL13B ARMC5 ARNT2 ARR3 ASPN ASTN2 ATF6 ATG16L1 ATOH7 ATP1B1 ATP2A1 ATP2B1 ATP2C1 ATP6AP1 ATP6V0A2 ATP6V1E1 ATRX AURKC AXL B9D1 B9D2 BANK1 BAP1
BARD1 BIN1 BLK BMP7 BMPR1A BMPR1B BMPR2 BTBD9 BTK BTNL2 C12orf57 C2CD3 CA12 CABP4 CACNA1S CACNA2D4 CALR CARD11 CARD14 CARD9 CARF CASP10 CASP14 CASP8 CASQ2
CBLN2 CBX2 CC2D2A CCBE1 CCDC141 CCDC78 CCL2 CCM2 CCN6 CCND1 CCNE1 CCR5 CD19 CD247 CD40 CD40LG CD81 CD82 CDC73 CDH1 CDKN1A CDKN2A CEP104 CEP120 CEP41
CERKL CERS3 CFAP410 CFDP1 CFHR2 CFHR4 CFTR CHEK2 CHM CHN1 CHST3 CIDEC CILP CLCN1 CLCN5 CLDN19 CLEC16A CNBP COG4 COL10A1 COL4A1 COL4A3 COL4A4 COL8A1 COL8A2
COL9A1 COL9A2 COL9A3 COMP COX7B CPLANE1 CREBBP CRH CRIM1 CRIPTO CRP CSF3R CSPP1 CTC1 CTNNA1 CTNNB1 CUBN CXCR4 CYP11B2 CYP27B1 CYP2R1 CYP4F22 CYP4V2 DBH DCC
DCLRE1C DCN DCTN2 DDR2 DENND1A DGCR8 DHH DHX37 DISP1 DLEC1 DLL3 DMRT1 DNASE1 DNASE1L3 DNMT3A DOCK9 DOT1L DPP9 DPY19L2 DPYD DROSHA DRP2 DSPP DUX4 DYNC2H1
DYNC2I1 DYNC2I2 EFEMP2 EGFR EHBP1 EIF2AK4 ELAC2 ELANE ELF3 ELMOD2 ELN ENG ENPP1 EP300 EPHB2 ERAP1 ERAP2 ERBB2 ERBB3 ERCC5 ERCC8 ERG ETV1 ETV4 EVC
EVC2 EWSR1 EYA1 EZH2 F10 F11 F12 F13A1 F13B F7 FAAP100 FADD FAM111A FAM13A FAS FASLG FAT1 FAT4 FBN2 FCRL4 FERMT1 FEV FGA FGB FGF23
FGFR4 FGG FH FILIP1L FIP1L1 FLCN FLG FLI1 FLNA FLNB FLT4 FNBP4 FNDC3B FOXA2 FOXG1 FOXH1 FOXO1 FOXP3 FRAS1 FREM2 FRK FRMD7 FSCN2 FSHB FSHR
FTHL17 FTO FXN FZD4 FZD6 G6PC3 GCKR GDF2 GDF5 GFI1 GH1 GHRHR GIPC3 GLI3 GLRA1 GLRB GNAQ GNAS GNAT2 GNE GNMT GP6 GPR101 GPR143 GPSM2
GRIP1 GSTM1 H19 HAX1 HEPACAM HES7 HESX1 HLA-A HLA-B HLA-C HLA-DMB HLA-DPB1 HLA-DQA1 HLA-DQA2 HLA-DQB1 HLA-DQB2 HLA-DRA HLA-DRB1 HLA-DRB5 HLA-G HMGA2 HNF1A HNF1B HOXB13 HPSE2
HRAS HS3ST6 hsa-miR-96-5p HSPA1B ICOS IDH1 IDH2 IFNG IFT80 IGBP1 IGF1R IGF2 IGSF9B IKZF1 IKZF4 IL10 IL10RA IL10RB IL12B IL13 IL16 IL17A IL1A IL1B IL1R1
IL1R2 IL1RN IL2 IL21 IL23R IL27 IL2RA IL2RB IL31RA IL4 IL6R INPP5E INSR IRAG1 IRF1 IRF4 IRGM ITGA2B ITGB3 ITPKC IVD JAGN1 JAK2 JPH1 JRK
KANK4 KAT6B KATNIP KCNA1 KCNJ8 KCNK3 KCNK5 KDM6A KEAP1 KIAA0586 KIF11 KIF21A KIF7 KISS1 KISS1R KIT KL KLF14 KLF6 KLRK1 KMT2A KMT2C KNG1 KRIT1 KRR1
KRT10 KRT12 KRT13 KRT3 KRT4 KRT81 KRT86 LACC1 LAMB2 LAMC1 LFNG LHCGR LHX3 LHX4 LIFR LIG4 LIPC LIPE LIPN LMO1 LMOD1 LRBA LRP2 LRPAP1 LSP1
LTA LTBP4 MAD1L1 MAFB MAGT1 MAP2 MAP2K5 MAP3K1 MAP3K7 MAP3K8 MATN3 MBOAT7 MC2R MCCC1 MCCC2 MCF2L MCM4 MDM2 MECP2 MED12 MEF2D MEFV MEIS1 MEN1 MEOX1
MESP2 MICA MICAL1 MIF MIR184 MKRN3 MKS1 MLC1 MLPH MMP2 MMP9 MPL MPPED2 MRAP MRE11 MS4A1 MSMB MSR1 MSTN MT-RNR1 MT-TF MT-TH MT-TI MT-TK MT-TL1
MT-TP MT-TS1 MT-TS2 MT-TT MT-TV MTHFR MTM1 MUC2 MUC5B MUTYH MXI1 MYBPC1 MYCN MYD88 MYH3 MYLK3 MYO18B MYO5A MYOF NBEAL2 NBN NCOA3 NCSTN NDC80 NDP
NEDD4L NF1 NFKB1 NFKB2 NFKBIA NIPAL4 NLRP1 NNT NOD2 NODAL NOG NOS2 NOS3 NOTCH2 NOTCH3 NOTCH4 NPHS1 NPHS2 NR0B1 NRAP NRAS NRG1 NRG3 NRP1 NTN1
OAS1 OAT OPCML OPN1LW OPN1MW OPN1SW ORAI1 OSMR OTULIN P4HA2 PABPN1 PAX2 PBRM1 PCDHA13 PCNT PDCD1 PDCD10 PDE11A PDE6C PDE6D PDE6H PDGFB PDGFRA PEG3 PGM3
PHOX2A PHOX2B PIGL PIK3CA PIK3CD PIK3R1 PKD1 PKD2 PKHD1 PLCE1 PLCG2 PLEKHM2 PLIN1 PLXNB1 PNP PNPLA1 PNPLA3 POFUT1 POLR1D POLR3C POP1 PORCN POU1F1 POU6F2 PPA2
PPARG PPP2R1B PQBP1 PRDM5 PRDX5 PRIMPOL PRKCD PROP1 PSENEN PTEN PTGER4 PTGIS PTPN2 PTPN22 PTPN3 PTPRD PTRH2 PWWP3A PXDN PYCR1 RAB27A RAB5B RAC1 RAD50 RAD51D
RADIL RAET1L RANBP2 RANGRF RASSF1 RB1 RDH5 RERE RGS9 RGS9BP RHOB RIPK1 RIPPLY2 RIT1 RLBP1 RMRP RNASEL RNASET2 RNF213 RNF43 RNPC3 ROBO1 ROBO2 ROS1 RPGRIP1L
RPL31 RPL36 RPS15 RPS27A RS1 RSPO4 RUNX1 RUNX2 RYR1 SALL1 SALL2 SALL4 SCGB3A2 SCLT1 SCNN1B SCNN1G SDHB SDHC SDHD SELE SEMA3C SEMA3D SEMA3E SEPTIN9 SERPINA6
SERPINC1 SERPING1 SF3B4 SFRP4 SFTPA1 SFTPA2 SFTPC SGPL1 SH3BP2 SHOX SIX2 SIX5 SKOR1 SLC11A1 SLC12A3 SLC19A3 SLC1A3 SLC22A4 SLC22A5 SLC24A3 SLC26A1 SLC26A2 SLC2A10 SLC2A9 SLC34A2
SLC39A5 SLC4A11 SLC52A2 SLC52A3 SLC6A5 SLMAP SMAD4 SMAD9 SMARCA4 SMARCAL1 SNAI2 SOST SOX17 SOX3 SOX9 SPEG SPP1 SRSF2 SRY STAC3 STAT1 STAT3 STIM1 STING1 STK11
STN1 STX17 STX3 SUGCT SUMO4 TAB2 TAP1 TAP2 TAPBP TBC1D20 TBC1D32 TBX18 TBX22 TBX6 TBXT TCF7L1 TCOF1 TCTN1 TCTN2 TCTN3 TECRL TERC TET2 TFAP2A TFAP2B
TGFB1 TGM1 TGM5 THADA THPO TIMP3 TLR1 TLR3 TM6SF2 TMEM107 TMEM138 TMEM231 TMEM237 TMEM98 TMX3 TNF TNFAIP3 TNFRSF10A TNFRSF11B TNFRSF13B TNFRSF13C TNFRSF1A TNNI2 TNNT3 TOLLIP
TOX3 TP53 TRAF1 TRAF3IP2 TRAPPC2 TRIB1 TRIP11 TSBP1 TSPAN12 TUBB2B TUBB3 TXNRD2 TYK2 UBE2L3 ULBP3 USB1 UVSSA VPS45 VSX1 VWF WAS WDR35 WNT4 WRN WT1
XK XRCC3 YAP1 ZEB1 ZFP36L1 ZIC4 ZMPSTE24 ZNF341 ZNF469 ZNF644 ZNF687 ZSWIM6

Genes annotated directly: confidence 5, MedlinePlus | confidence 4, UniProtKB-KW (948):
AARS1, ABCA2, ABCA4, ABCB11, ABCB4, ABCB6, ABCC9, ABHD12, ACP4, ACTA1, ACTC1, ACTN2, ADA, ADAM9, ADAMTS2, ADCY1, AEBP1, AFG3L2, AGPAT2, AIFM1, AIMP1, AIPL1, AKAP9, ALDH18A1, ALDH1A3,
ALDH7A1, ALG13, ALS2, AMBN, AMELX, AMPD2, AMTN, ANG, ANK1, ANK2, ANKS6, ANO5, ANOS1, AOPEP, APTX, AQP2, AR, ARMS2, ARX, ASAH1, ASPA, ASPM, ASXL1, ATL1, ATM,
ATN1, ATP11A, ATP13A2, ATP1A1, ATP1A2, ATP1A3, ATP2A2, ATP6AP2, ATP6V1A, ATP7A, ATP8B1, ATXN1, ATXN2, ATXN3, AVP, AVPR2, B3GALNT2, B3GALT6, B4GALT7, B4GAT1, BAG3, BAG5, BCOR, BDP1, BEST1,
BGN, BICD2, BMP1, BMP4, BRAF, BRAT1, BRCA1, BRCA2, BRIP1, BSCL2, BSND, C19orf12, C1R, C1S, C2, C4A, C4B, C9orf72, CA2, CA4, CABP2, CACNA1A, CACNA1C, CACNA1F, CACNA1H,
CACNA2D1, CACNB2, CACNB4, CALM1, CALM2, CALM3, CALR3, CAPN3, CASR, CAST, CAV1, CAV3, CAVIN1, CCDC50, CD46, CDAN1, CDH23, CDHR1, CDIN1, CDK5RAP2, CDK6, CDKL5, CEACAM16, CEP152, CEP164,
CEP290, CEP83, CETP, CFB, CFH, CFHR1, CFHR3, CFHR5, CFI, CFL2, CHAT, CHCHD10, CHD2, CHD7, CHMP1A, CHMP2B, CHRNA1, CHRNA2, CHRNA4, CHRNB1, CHRNB2, CHRND, CHRNE, CHST14, CIB2,
CIITA, CLCN2, CLCN7, CLCNKA, CLCNKB, CLDN14, CLIC5, CLP1, CLRN1, CNGA1, CNGA3, CNGB1, CNGB3, CNNM4, CNTNAP1, COA7, COCH, COL11A1, COL11A2, COL12A1, COL17A1, COL1A1, COL1A2, COL2A1, COL3A1,
COL4A6, COL5A1, COL5A2, COL6A1, COL6A2, COL6A3, COL7A1, COLQ, COQ2, COX6A1, CPAP, CR2, CRB1, CREB3L1, CRPPA, CRTAP, CRX, CRYAA, CRYAB, CRYBA4, CRYBB2, CRYM, CSF1R, CSRP3, CSTB,
CTLA4, CTNNA3, CX3CR1, CYBA, CYBB, CYLD, CYP19A1, CYP1B1, CYP7B1, DAG1, DCDC2, DCTN1, DCX, DEPDC5, DES, DHTKD1, DHX38, DIAPH1, DKC1, DLX3, DMD, DMPK, DNA2, DNAJB2, DNAJB6,
DNM1, DNM2, DNMT1, DOK7, DRAM2, DSC2, DSE, DSG2, DSG4, DSP, DSTYK, DTNA, DUOX2, DUOXA2, DUSP6, DYNC1H1, EDN3, EDNRA, EDNRB, EFHC1, EGLN1, EGR2, EIF2B1, EIF2B2, EIF2B3,
EIF2B4, EIF2B5, ELMOD3, ELOVL4, ELP1, EMD, ENAM, EPAS1, EPB42, EPM2A, EPOR, EPS8, ERBB4, ERCC1, ERCC4, ERCC6, ESPN, ESRRB, EXOSC3, EXT1, EXT2, EYA4, EYS, F2, F5,
FA2H, FAM161A, FAM20A, FANCA, FANCB, FANCC, FANCD2, FANCE, FANCF, FANCG, FANCI, FANCL, FANCM, FBLN5, FBN1, FBXO38, FCGR2B, FEZF1, FGD4, FGF14, FGF17, FGF8, FGFR1, FGFR2, FGFR3,
FHL1, FIG4, FKBP10, FKBP14, FKRP, FKTN, FLII, FLNC, FLRT3, FMR1, FOXC1, FOXE3, FOXL2, FOXN1, FREM1, FTL, FUS, FZD5, GABRA1, GABRB1, GABRB3, GABRD, GABRG2, GARS1, GATA1,
GATA4, GBA1, GCH1, GDAP1, GDF3, GDF6, GDNF, GFAP, GFPT1, GJA1, GJA5, GJA8, GJB1, GJB2, GJB3, GJB4, GJB6, GJC2, GLI2, GLIS2, GMPPB, GNB4, GP1BA, GP1BB, GP9,
GPD1L, GPR179, GPR68, GREB1L, GRHL2, GRM6, GRN, GRXCR1, GRXCR2, GSDME, GUCA1A, GUCA1B, GUCY2D, HARS1, HBA1, HBA2, HBB, HCCS, HCN1, HCN4, HGF, HINT1, HK1, HMCN1, HMGB3,
HMX1, HNRNPA1, HNRNPDL, HOMER2, HS6ST1, HSD17B3, HSPB1, HSPB3, HSPB8, HTRA1, IDH3B, IFITM5, IFT140, IFT172, IGHMBP2, IGSF1, IKBKG, IL17RD, IL2RG, IL7R, ILDR1, IMPDH1, IMPG2, INF2, INVS,
IQCB1, IRF5, ITGA6, ITGAM, ITGB4, ITGB6, ITPA, ITPR3, IYD, JAG1, JPH2, JUP, KARS1, KBTBD13, KCNA5, KCNB1, KCND3, KCNE1, KCNE2, KCNE3, KCNE5, KCNH2, KCNJ1, KCNJ13, KCNJ2,
KCNJ5, KCNQ1, KCNQ2, KCNQ3, KCNQ4, KCNT1, KCNV2, KIF1A, KIF1B, KIF23, KIF5A, KLF1, KLHL40, KLHL41, KLHL7, KLK4, KMT2B, KMT2D, KNL1, KRAS, KRT17, KRT83, L1CAM, LAMA2, LAMA3,
LAMB3, LAMC2, LARGE1, LCA5, LDB3, LGI1, LHFPL5, LIPH, LITAF, LMNA, LMNB1, LMOD2, LMOD3, LOX, LOXHD1, LPAR6, LRAT, LRIT3, LRP5, LRRK2, LRSAM1, LRTOMT, LTK, MAB21L2, MAD2L2,
MAF, MAP2K1, MARS1, MARVELD2, MATR3, MBTPS2, MCM3AP, MCPH1, MED25, MEGF8, MERTK, MET, MFN2, MFRP, MIB1, MITF, MME, MMP20, MORC2, MPV17, MSRB3, MT-ATP6, MT-CO1, MT-ND1, MT-ND4,
MT-ND4L, MT-ND5, MT-ND6, MTMR2, MUSK, MYBPC3, MYH11, MYH14, MYH6, MYH7, MYH9, MYL2, MYL3, MYL4, MYLK, MYO15A, MYO3A, MYO5B, MYO6, MYO7A, MYOT, MYOZ2, MYZAP, NAA10, NAGLU,
NARS2, NCF1, NCF2, NCF4, NDRG1, NDUFB11, NEB, NEFH, NEFL, NEK8, NEXN, NGF, NHLRC1, NHP2, NHS, NKX2-5, NLRP3, NMNAT1, NOP10, NOP56, NPHP1, NPHP3, NPHP4, NPRL2, NPRL3,
NR1H4, NR2E3, NR5A1, NRL, NRTN, NSMF, NUP155, OCRL, ODAPH, OFD1, OPA1, OPA3, OPTN, OSBPL2, OSTM1, OTOA, OTOF, OTOG, OTOGL, OTX2, P2RX2, P3H1, PAFAH1B1, PALB2, PANK2,
PARK7, PARN, PAX6, PAX8, PCARE, PCDH15, PDE6A, PDE6B, PDE6G, PDK3, PFN1, PHACTR1, PIGA, PIGT, PIK3R5, PINK1, PITPNM3, PITX2, PITX3, PJVK, PKLR, PKP2, PLA2G6, PLCB1, PLEC,
PLEKHG5, PLEKHM1, PLG, PLN, PLOD1, PLP1, PMP22, PNKD, PNKP, PNPLA6, PNPT1, POC1B, POGLUT1, POLG, POLG2, POLR1C, POLR3A, POLR3B, POMGNT1, POMGNT2, POMK, POMT1, POMT2, POPDC1, POPDC3,
POU3F4, POU4F3, PPIB, PRCD, PRDM16, PRICKLE1, PRKAG2, PRKG1, PRKN, PRKRA, PROC, PROK2, PROKR2, PROM1, PROS1, PRPF3, PRPF31, PRPF8, PRPH, PRPH2, PRPS1, PRRT2, PRSS56, PRX, PSEN1,
PSEN2, PTCH1, PTPRQ, QARS1, RAB23, RAB28, RAB3GAP1, RAB3GAP2, RAB7A, RACGAP1, RAD51, RAD51C, RAF1, RAG1, RAG2, RAPSN, RARB, RARS2, RASGRP1, RAX, RAX2, RBM20, RBP3, RBP4, RD3,
RDH12, RDX, RECQL4, REEP1, RELN, RELT, REST, RET, RETREG1, RFWD3, RFX5, RFXANK, RFXAP, RGR, RHO, RIMS1, RIPOR2, RNASEH1, ROM1, RP1, RP2, RP9, RPE65, RPGR, RPGRIP1,
RPL11, RPL15, RPL26, RPL27, RPL35A, RPL3L, RPL5, RPS10, RPS17, RPS19, RPS24, RPS26, RPS27, RPS28, RPS29, RPS7, RRM2B, RTEL1, RXYLT1, RYR2, SACK1H, SACS, SAG, SBF1, SBF2,
SCARB2, SCN1A, SCN1B, SCN2A, SCN2B, SCN3B, SCN4A, SCN4B, SCN5A, SCN8A, SCN9A, SCO2, SDHA, SEC23B, SELENON, SEMA3A, SEMA4A, SEMA7A, SEPSECS, SERPINB6, SERPINF1, SERPINH1, SERPINI1, SETX, SGCA,
SGCB, SGCD, SGCG, SH3TC2, SHH, SIGMAR1, SIX1, SIX3, SIX6, SLC12A1, SLC12A5, SLC12A6, SLC17A8, SLC24A1, SLC24A4, SLC25A22, SLC25A4, SLC25A46, SLC26A4, SLC26A5, SLC2A1, SLC39A13, SLC3A1, SLC4A1, SLC5A5,
SLC6A3, SLC7A9, SLURP1, SLX4, SMAD3, SMARCAD1, SMARCB1, SMC1A, SMCHD1, SMN1, SMN2, SMOC1, SMPX, SNRNP200, SNTA1, SOX10, SOX2, SP6, SP7, SPARC, SPART, SPATA7, SPG11, SPG7, SPINK5,
SPR, SPRY4, SPTA1, SPTAN1, SPTB, SPTLC1, SQSTM1, SRD5A2, SRD5A3, STAG2, STAT4, STIL, STRA6, STRC, STX1B, STXBP1, SUOX, SURF1, SYNE1, SYNE2, SYNE4, TAF1, TAFAZZIN, TARDBP, TBC1D24,
TBK1, TBX20, TCAP, TCF4, TCIRG1, TECPR2, TECTA, TEK, TENM3, TENT5A, TERT, TG, TGFB3, TGFBR1, TGFBR2, TGIF1, TH, THAP1, THBD, THBS2, THRA, TINF2, TJP2, TK2, TLR5,
TMC1, TMEM132E, TMEM216, TMEM38B, TMEM43, TMEM67, TMIE, TMPRSS3, TNC, TNFRSF11A, TNFSF11, TNFSF4, TNNC1, TNNI3, TNNI3K, TNNT1, TNNT2, TNPO3, TNXB, TOPORS, TPM1, TPM2, TPM3, TPO, TPRN,
TRAPPC11, TREX1, TRHR, TRIM2, TRIM32, TRIOBP, TRNT1, TRPM1, TRPM4, TRPM7, TRPV4, TSC1, TSC2, TSEN2, TSEN34, TSEN54, TSHB, TSHR, TSPEAR, TSR2, TTC21B, TTC8, TTLL5, TTN, TUBA1A,
TUBA4A, TULP1, TWIST1, TWNK, UBA1, UBE2T, UBQLN2, UCHL1, UNC119, USH1C, USH2A, USP45, VAPB, VAX1, VCL, VCP, VHL, VPS13A, VPS35, VRK1, VSX2, WARS1, WASHC5, WDR11, WDR19,
WDR45, WDR62, WDR72, WFS1, WHRN, WNK1, WNT1, WNT10A, WRAP53, WWOX, XRCC1, XRCC2, YARS1, ZAP70, ZEB2, ZFHX3, ZFPM2, ZFYVE26, ZIC1, ZIC2, ZNF408, ZNF423, ZNF513

Genes annotated directly: confidence 4, AmyCo (25):
- SEMG1 (semenogelin 1)
- YWHAQ (tyrosine 3-monooxygenase/tryptophan 5-monooxygenase activation protein theta)
- CHGB (chromogranin B)
- C1QC (complement C1q C chain)
- SERPINA1 (serpin family A member 1)
- CALCA (calcitonin related polypeptide alpha)
- CALCB (calcitonin related polypeptide beta)
- B2M (beta-2-microglobulin)
- APOA4 (apolipoprotein A4)
- SERPINA3 (serpin family A member 3)
- LTF (lactotransferrin)
- C1QB (complement C1q B chain)
- FN1 (fibronectin 1)
- CTSB (cathepsin B)
- APCS (amyloid P component, serum)
- ODAM (odontogenic, ameloblast associated)
- PRL (prolactin)
- A2M (alpha-2-macroglobulin)
- CLU (clusterin)
- C1QA (complement C1q A chain)
- YWHAZ (tyrosine 3-monooxygenase/tryptophan 5-monooxygenase activation protein zeta)
- MFGE8 (milk fat globule EGF and factor V/VIII domain containing)
- HSPG2 (heparan sulfate proteoglycan 2)
- LAMA1 (laminin subunit alpha 1)
- YWHAE (tyrosine 3-monooxygenase/tryptophan 5-monooxygenase activation protein epsilon)

Genes annotated directly: confidence 4, AmyCo; UniProtKB-KW (6):
YWHAG SNCAIP CTSD MAP1B CDSN APOA1

Genes annotated directly: confidence 4, AmyCo | confidence 5, MedlinePlus (5):
- GSN (gelsolin)
- IL6 (interleukin 6)
- INS (insulin)
- PRNP (prion protein (Kanno blood group))
- TGFBI (transforming growth factor beta induced)
